Relations of Homo sapiens OR7C1 in curated interaction databases, through Pathway Commons

OR7C1 interacts with YJU2 (IntAct/BioGRID) [PMID 26186194, 28514442, 33961781].